# Ras palmitoyltransferase activity

Organism: Bos taurus
Source: Gene Ontology annotations
Aspect: molecular function
Evidence codes: IEA electronic annotation; ISS sequence or structural similarity

Catalysis of the reaction: palmitoyl-CoA + protein-cysteine = S-palmitoyl protein + CoA, specific for Ras proteins.

Genes annotated directly (1):
- ZDHHC9 (zinc finger DHHC-type palmitoyltransferase 9): enables, IEA; ISS

Identifier: GO:0043849
Synonyms: Ras protein acyltransferase activity
Parent terms: is a protein-cysteine S-palmitoyltransferase activity
